Organism: Homo sapiens
Source: Enrichr library PheWeb 2019
Set type: genes mapped to variants associated with a trait
Resource: http://pheweb.sph.umich.edu/

Genes (19):
ADAMTS2 ADTRP AGAP1 CHODL ICOS INPP4B MMS22L PLCB4 PLXNA2 POM121L12 RNF144B SERGEF SLC52A3 SYN3 TIMP3 TLE1 TPH1 ZNF33B ZNF69

Gene list: Drusen (degenerative) of retina
